Relations of Homo sapiens GRIK2 in MSigDB transcription factor motif sets, through Pathway Commons

GRIK2 has its expression controlled by E2F1; FOXA1; FOXF2; FOXI1; FOXJ1; FOXO4; FOXQ1; GATA2; LEF1; MAFG; MEF2A; ONECUT1; SPI1; YY1.